Organism: Schizosaccharomyces pombe
Source: Gene Ontology annotations
Aspect: biological process
Evidence codes: IBA biological aspect of ancestor; IC inferred by curator; IEA electronic annotation; IGI genetic interaction; IMP mutant phenotype; ISO sequence orthology

Genes annotated directly (8):
- ale1 (MBOAT family O-acyltransferase): involved in, IC
- ect1 (ethanolamine-phosphate cytidylyltransferase): involved in, IEA; IBA
- eki1 (choline kinase): involved in, IBA
- ept1 (CDP-alcohol phosphatidyltransferase class-I family protein): involved in, ISO
- pps1 (CDP-diacylglycerol-serine O-phosphatidyltransferase Pps1): involved in, IMP PMID:17905925; IEA
- psd1 (phosphatidylserine decarboxylase Psd1): involved in, IGI with psd2, psd3 PMID:19286980; IMP PMID:19286980; IBA; IEA
- psd2 (phosphatidylserine decarboxylase Psd2): involved in, IGI with psd3, psd1 PMID:19286980; IMP PMID:19286980; IBA; IEA
- psd3 (phosphatidylserine decarboxylase Psd3): involved in, IGI with psd2, psd1 PMID:19286980; IMP PMID:19286980; IEA

GO term: phosphatidylethanolamine biosynthetic process
The chemical reactions and pathways resulting in the formation of phosphatidylethanolamine, any of a class of glycerophospholipids in which a phosphatidyl group is esterified to the hydroxyl group of ethanolamine.
Identifier: GO:0006646
Synonyms: phosphatidylethanolamine anabolism; phosphatidylethanolamine biosynthesis; phosphatidylethanolamine formation; phosphatidylethanolamine synthesis
Parent terms: is a phosphatidylethanolamine metabolic process; is a glycerophospholipid biosynthetic process
